GOMF_NEUROTRANSMITTER_RECEPTOR_REGULATOR_ACTIVITY
Mus musculus, MSigDB 2026.2.Mm, GO molecular function

neurotransmitter receptor regulator activity

Exact source: GO:0099602

Members (26):
- Agrn (agrin)
- Cdk5 (cyclin dependent kinase 5)
- Ly6a (lymphocyte antigen 6 family member A)
- Ly6c1 (lymphocyte antigen 6 family member C1)
- Ly6c2 (lymphocyte antigen 6 family memberC2)
- Ly6e (lymphocyte antigen 6 family member E)
- Ly6f (lymphocyte antigen 6 family member F)
- Ly6g (lymphocyte antigen 6 family member G)
- Ly6g2 (lymphocyte antigen 6 family member G2)
- Ly6g6d (lymphocyte antigen 6 family member G6D)
- Ly6g6e (lymphocyte antigen 6 family member G6E)
- Ly6g6g (lymphocyte antigen 6 family member G6G)
- Ly6h (lymphocyte antigen 6 family member H)
- Ly6i (lymphocyte antigen 6 family member I)
- Lynx1 (Ly6/neurotoxin 1)
- Lypd1 (Ly6/Plaur domain containing 1)
- Lypd6 (LY6/PLAUR domain containing 6)
- Lypd6b (LY6/PLAUR domain containing 6B)
- Pate1 (prostate and testis expressed 1)
- Pate4 (prostate and testis expressed 4)
- Psca (prostate stem cell antigen)
- Ptk2b (PTK2 protein tyrosine kinase 2 beta)
- Slurp1 (secreted Ly6/Plaur domain containing 1)
- Slurp2 (secreted Ly6/Plaur domain containing 2)
- Spdye4b (speedy/RINGO cell cycle regulator family, member E4B)
- Tmem35a (transmembrane protein 35A)
